negative regulation of cell communication by electrical coupling involved in cardiac conduction
Mus musculus, Gene Ontology annotations

Any process that stops, prevents or reduces the frequency, rate or extent of cell communication by electrical coupling involved in cardiac conduction.

Identifier: GO:1901845
Synonyms: down regulation of cell communication by electrical coupling involved in cardiac conduction; down-regulation of cell communication by electrical coupling involved in cardiac conduction; downregulation of cell communication by electrical coupling involved in cardiac conduction
Parent terms: is a negative regulation of cell communication by electrical coupling; is a regulation of cell communication by electrical coupling involved in cardiac conduction
Regulates: negatively regulates cell communication by electrical coupling involved in cardiac conduction
Aspect: biological process
Evidence codes: IMP mutant phenotype

Genes annotated directly (1):
- Gjd3 (gap junction protein, delta 3): involved in, IMP PMID:16571663
